L-363
Homo sapiens, Harmonizome dataset Sanger Dependency Map Cancer Cell Line Proteomics

cell line derived from Plasma Cell Myeloma Tumour (Cell Model Passports, SIDM00312)

Link: https://cellmodelpassports.sanger.ac.uk/passports/SIDM00312
Set type: cell line
Association: gene-cell line associations by differential expression of genes across cell lines
Measurement: protein expression by mass spectrometry

Higher abundance (99):
- UAP1 (UDP-N-acetylglucosamine pyrophosphorylase 1)
- FDPS (farnesyl diphosphate synthase)
- RPL9 (ribosomal protein L9)
- MYDGF (myeloid derived growth factor)
- MDH1 (malate dehydrogenase 1)
- MANF (mesencephalic astrocyte derived neurotrophic factor)
- NME2 (NME/NM23 nucleoside diphosphate kinase 2)
- EIF2D (eukaryotic translation initiation factor 2D)
- TIMM13 (translocase of inner mitochondrial membrane 13)
- TEX2 (testis expressed 2)
- ERP29 (endoplasmic reticulum protein 29)
- MAP1A (microtubule associated protein 1A)
- UBA5 (ubiquitin like modifier activating enzyme 5)
- FKBP11 (FKBP prolyl isomerase 11)
- HPRT1 (hypoxanthine phosphoribosyltransferase 1)
- SDF2L1 (stromal cell derived factor 2 like 1)
- CREG1 (cellular repressor of E1A stimulated genes 1)
- ERP44 (endoplasmic reticulum protein 44)
- LOC440792
- GLCCI1 (glucocorticoid induced 1)
- MYCBP (MYC binding protein)
- CLPTM1L (CLPTM1 like)
- CDK6 (cyclin dependent kinase 6)
- RPL19 (ribosomal protein L19)
- PHAX (phosphorylated adaptor for RNA export)
- GOT1 (glutamic-oxaloacetic transaminase 1)
- COPG1 (coat protein complex I subunit gamma 1)
- RAB8A (RAB8A, member RAS oncogene family)
- LGALS2 (galectin 2)
- GPI (glucose-6-phosphate isomerase)
- LOC102724978
- CASP3 (caspase 3)
- FH (fumarate hydratase)
- COMMD2 (COMM domain containing 2)
- CLPP (caseinolytic mitochondrial matrix peptidase proteolytic subunit)
- PMVK (phosphomevalonate kinase)
- UBL5 (ubiquitin like 5)
- IMPDH1 (inosine monophosphate dehydrogenase 1)
- VARS1 (valyl-tRNA synthetase 1)
- MZB1 (marginal zone B and B1 cell specific protein)
- LOC100653005
- CTSG (cathepsin G)
- SKIC3 (SKI3 subunit of superkiller complex)
- JCHAIN (joining chain of multimeric IgA and IgM)
- AFF2 (ALF transcription elongation factor 2)
- SLC1A4 (solute carrier family 1 member 4)
- MIR6812 (microRNA 6812)
- CDV3 (CDV3 homolog)
- EDEM3 (ER degradation enhancing alpha-mannosidase like protein 3)
- PDLIM3 (PDZ and LIM domain 3)
- INSR (insulin receptor)
- ATP13A1 (ATPase 13A1)
- COQ6 (coenzyme Q6, monooxygenase)
- GHDC (GH3 domain containing)
- PPIB (peptidylprolyl isomerase B)
- PAGE5 (PAGE family member 5)
- MTDH (metadherin)
- RPL14 (ribosomal protein L14)
- TXNDC5 (thioredoxin domain containing 5)
- SND1 (staphylococcal nuclease and tudor domain containing 1)
- SUB1 (SUB1 regulator of transcription)
- THOP1 (thimet oligopeptidase 1)
- PMM2 (phosphomannomutase 2)
- MAPT (microtubule associated protein tau)
- HM13 (histocompatibility minor 13)
- NAMPT (nicotinamide phosphoribosyltransferase)
- SNU13 (small nuclear ribonucleoprotein 13)
- LIPH (lipase H)
- SEC24A (SEC24 homolog A, COPII component)
- PRKD3 (protein kinase D3)
- ALDH1L1 (aldehyde dehydrogenase 1 family member L1)
- AP3S1 (adaptor related protein complex 3 subunit sigma 1)
- LOC105371474
- PLCH1 (phospholipase C eta 1)
- MBNL1 (muscleblind like splicing regulator 1)
- BRCA2 (BRCA2 DNA repair associated)
- SDC1 (syndecan 1)
- MTCH1 (mitochondrial carrier 1)
- RPLP0 (ribosomal protein lateral stalk subunit P0)
- CD320 (CD320 molecule)
- TNFAIP8 (TNF alpha induced protein 8)
- RPL23 (ribosomal protein L23)
- VPS18 (VPS18 core subunit of CORVET and HOPS complexes)
- HYDIN (HYDIN axonemal central pair apparatus protein)
- CDKN2C (cyclin dependent kinase inhibitor 2C)
- RPL10 (ribosomal protein L10)
- GSPT2 (G1 to S phase transition 2)
- COPB1 (coat protein complex I subunit beta 1)
- RAP1A (RAP1A, member of RAS oncogene family)
- CEND1 (cell cycle exit and neuronal differentiation 1)
- NES (nestin)
- ATOX1 (antioxidant 1 copper chaperone)
- HSP90B1 (heat shock protein 90 beta family member 1)
- ADA (adenosine deaminase)
- ABHD14B (abhydrolase domain containing 14B)
- AP3B1 (adaptor related protein complex 3 subunit beta 1)
- ALDH1L2 (aldehyde dehydrogenase 1 family member L2)
- PSME2 (proteasome activator subunit 2)
- NME1 (NME/NM23 nucleoside diphosphate kinase 1)

Lower abundance (99):
CORO1B, BRD7, NXF1, EHMT1, ANKRD30B, RPE, XYLT1, VPS53, ACTG1P22, ZDHHC13, XPC, RCOR1, ZNF384, MTERF4, MPC1, DEK, RNF14, ORC3, MFN2, FANCD2, BICD2, STX16, DUSP3, PIK3AP1, LSM14B,
ITPR3, TOMM70, MMAB, TYSND1, SSX8P, OR8B8, LOC105369341, SUDS3, GOLGA5, PKMYT1, SMTN, BRK1, KMT2C, B4GALNT1, KIR2DS3, MINPP1, YY1, CXADR, MTA1, RNF220, ACTR8, MRPS10, ZNF316, CTNNB1, CHEK2,
AKT2, ZBTB7B, TRAF2, ITGAL, TSEN54, RABGEF1, C5orf24, RAB11FIP1, DPF2, FTH1, PEX6, CCDC81, FAM184B, SCO1, GPATCH3, NT5DC3, ETFB, SETD3, CAMLG, MAP2K4, AGA, GMEB1, CUX1, MBD3, ZNF512B,
CRK, MBOAT7, RNF169, RIOK2, GPR82, TLK2, OXLD1, UBL7, CD46, SELENOS, ZC3H14, PVR, MGST3, FABP5P11, LRRC8A, ETFA, SLC25A11, CTNNA2, IDH2, SACK1H, PHF23, WTAP, TM7SF3, NCF4
